GO term: transmembrane receptor protein tyrosine kinase inhibitor activity
Species: Macaca mulatta
Database: Gene Ontology annotations
Description: Binds to and stops, prevents or reduces the activity of a transmembrane receptor protein tyrosine kinase.
Identifier: GO:0030293
Parent terms: is a protein tyrosine kinase inhibitor activity; is a signaling receptor inhibitor activity
Aspect: molecular function
Evidence codes: IEA electronic annotation

Genes annotated directly (1):
- PTPRB (protein tyrosine phosphatase receptor type B): enables, IEA
